microRNA set: Hnrnpa2b1
Species: Mus musculus
Database: miEAA, NPInter mature

microRNAs (26):
- mmu-miR-466i-3p
- mmu-miR-183-3p
- mmu-miR-466l-3p
- mmu-miR-3099-3p
- mmu-miR-30e-3p
- mmu-miR-465a-3p
- mmu-miR-329-3p
- mmu-miR-126a-5p
- mmu-miR-142a-3p
- mmu-miR-466f-3p
- mmu-miR-154-3p
- mmu-miR-505-3p
- mmu-miR-465c-3p
- mmu-miR-21a-3p
- mmu-miR-15b-3p
- mmu-miR-1971
- mmu-miR-465b-3p
- mmu-miR-362-3p
- mmu-miR-693-3p
- mmu-miR-30c-2-3p
- mmu-miR-676-3p
- mmu-miR-710
- mmu-miR-1981-5p
- mmu-miR-501-3p
- mmu-miR-211-5p
- mmu-miR-369-3p
